chloroquine-2869 from Old CMAP
Homo sapiens, Enrichr library COVID-19 Related Gene Sets 2021

Set type: gene sets from coronavirus studies: infection signatures, host interactors and screen hits
Resource: https://maayanlab.cloud/covid19/

Down-regulated or lower (81):
ADAM15, ARRB1, ATP7A, ATP8B1, B4GALT2, CARD8, CD8A, CHPF, DCAF13, DCAF4, DLST, DNAJA4, DNAJC3, DNALI1, EHMT1, EIF2S3, ENTREP1, ERCC4, ERN2, ETV6, F2R, FFAR2, FGF23, FLCN, FLT4,
GRB7, GTF2H3, HAUS2, HNRNPUL2, HOXC4, HYI, INCENP, IRF2BP1, ITFG2, KIF13A, LMNB1, LYL1, MED18, MOGS, MPHOSPH8, MTA2, MYOZ3, NFAT5, NKX3-2, NOS1AP, PACS1, PARD6B, PDK1, PDP1, PHC3,
POLH, PTK6, RCBTB2, RIN2, RNF2, SERPINF1, SLC12A8, SLC16A10, SSR3, SUV39H2, SYBU, TBX19, TDRD1, TFF2, TH, TMEM209, TRMT2B, TSPAN5, TTLL1, TYRP1, USP36, XRCC2, XYLT2, ZBTB33, ZFHX2,
ZNF205, ZNF350, ZNF41, ZNF442, ZNF587, ZNF669
